microRNA set: TOB1
Species: Homo sapiens
Database: miEAA, NPInter mature

microRNAs (115):
- hsa-miR-100-3p
- hsa-miR-10a-3p
- hsa-miR-1197
- hsa-miR-1225-3p
- hsa-miR-1236-3p
- hsa-miR-124-3p
- hsa-miR-125a-3p
- hsa-miR-126-3p
- hsa-miR-1283
- hsa-miR-1297
- hsa-miR-1305
- hsa-miR-130a-3p
- hsa-miR-137-3p
- hsa-miR-138-2-3p
- hsa-miR-141-3p
- hsa-miR-1468-5p
- hsa-miR-150-3p
- hsa-miR-1537-3p
- hsa-miR-16-1-3p
- hsa-miR-16-2-3p
- hsa-miR-181a-2-3p
- hsa-miR-1910-5p
- hsa-miR-195-3p
- hsa-miR-19a-3p
- hsa-miR-19b-1-5p
- hsa-miR-200a-3p
- hsa-miR-200c-3p
- hsa-miR-205-3p
- hsa-miR-208a-3p
- hsa-miR-208b-3p
- hsa-miR-21-3p
- hsa-miR-2114-3p
- hsa-miR-2115-3p
- hsa-miR-218-1-3p
- hsa-miR-22-3p
- hsa-miR-25-3p
- hsa-miR-26a-2-3p
- hsa-miR-26b-3p
- hsa-miR-27b-3p
- hsa-miR-302a-3p
- hsa-miR-302c-3p
- hsa-miR-30a-3p
- hsa-miR-30d-3p
- hsa-miR-30e-3p
- hsa-miR-3143
- hsa-miR-3144-3p
- hsa-miR-3145-3p
- hsa-miR-3159
- hsa-miR-3163
- hsa-miR-3173-3p
- hsa-miR-32-3p
- hsa-miR-331-3p
- hsa-miR-335-3p
- hsa-miR-338-3p
- hsa-miR-33a-3p
- hsa-miR-340-3p
- hsa-miR-345-5p
- hsa-miR-362-3p
- hsa-miR-363-3p
- hsa-miR-367-3p
- hsa-miR-369-3p
- hsa-miR-371a-3p
- hsa-miR-373-3p
- hsa-miR-374a-3p
- hsa-miR-374b-3p
- hsa-miR-379-3p
- hsa-miR-380-3p
- hsa-miR-410-3p
- hsa-miR-411-3p
- hsa-miR-4252
- hsa-miR-4264
- hsa-miR-4282
- hsa-miR-429
- hsa-miR-4465
- hsa-miR-450a-5p
- hsa-miR-451a
- hsa-miR-452-3p
- hsa-miR-455-3p
- hsa-miR-496
- hsa-miR-498-5p
- hsa-miR-499a-3p
- hsa-miR-500a-3p
- hsa-miR-501-3p
- hsa-miR-506-3p
- hsa-miR-507
- hsa-miR-513c-5p
- hsa-miR-514b-3p
- hsa-miR-517b-3p
- hsa-miR-520d-3p
- hsa-miR-524-3p
- hsa-miR-548a-5p
- hsa-miR-548c-3p
- hsa-miR-548g-3p
- hsa-miR-548l
- hsa-miR-548n
- hsa-miR-557
- hsa-miR-559
- hsa-miR-582-3p
- hsa-miR-587
- hsa-miR-590-3p
- hsa-miR-605-5p
- hsa-miR-616-3p
- hsa-miR-625-3p
- hsa-miR-633
- hsa-miR-641
- hsa-miR-642a-5p
- hsa-miR-664a-3p
- hsa-miR-7-2-3p
- hsa-miR-877-3p
- hsa-miR-885-3p
- hsa-miR-888-3p
- hsa-miR-889-3p
- hsa-miR-9-3p
- hsa-miR-92a-1-5p
- hsa-miR-92b-3p
